Organism: Homo sapiens
Source: Probes & Drugs

Targets (4):
- MELK (maternal embryonic leucine zipper kinase): biochemical pActivity 6.7
- NPSR1 (neuropeptide S receptor 1): biochemical pActivity 5.6
- PPP1R15A (protein phosphatase 1 regulatory subunit 15A): biochemical pActivity 6.01
- PPP1R15B (protein phosphatase 1 regulatory subunit 15B): biochemical pActivity 7.48

Compound: Raphin1
